# HOXC5 (homeobox C5)

Organism: Homo sapiens
Source: ChEA3 tissue library, heart
Content: genes co-expressed with the factor in samples of this tissue

Co-expressed genes (300):
HOXC4, AC009336.19, KCNK2, XKR3, HOXA5, HOXC8, MYMK, CHRNA1, SERPINB7, SCRG1, LCE3A, POSTN, MKX, EN1, IL20RB, RP11-255I10.1, ACAN, CHRNG, CLEC18B, HOXA2, SULF1, FOXE1, IL26, HOXC9, Z69890.1,
ATF5, COL12A1, C1QTNF3, COL11A1, COMP, MYOD1, ARHGAP20, PLEKHG4, TGM5, HOXD4, KCNJ9, HOXD9, TGFBI, CLEC18A, MMP3, ZG16B, HOXD8, ISLR, AKR1B10, PAPPA2, RP11-310H4.6, KRT34, ABI3BP, SRY, PTGFR,
RP11-495P10.9, TRGV7, LPAR1, MDGA1, CRLF1, MOCOS, RP11-834C11.12, SH2D4A, RP11-443P15.2, ZSWIM2, RNASEH2CP1, CD248, MYOG, NGEF, SKAP2, SCUBE3, MYBPH, FSTL1, KCNMA1, AP000322.53, CH507-396I9.3, HOXD3, PRSS12, OR10A6, MFAP5,
UNC93B3, HOXB9, LOX, CTSK, ATP10A, GLB1L, ADGRA1, HTRA1, ZIC4, PTPRO, SLC12A1, GALNT12, HOXD10, TEX36, SCN9A, PAX2, PKHD1, CLDN8, ELF5, OSBPL3, THEMIS, CCDC198, KCND2, ADAMTSL1, GPC5,
LRRIQ1, TMEM200A, SLC5A8, CLDN16, FAT2, TMEM59L, HGD, RP11-438L7.3, NQO1, PI16, SNX25, RXFP2, SSTR1, SIM1, CFAP43, PCDH15, RP11-49I11.2, ITGBL1, PHEX, DUX4L26, CTAGE4, KCNJ16, SCN8A, MEDAG, ABHD4,
SDHDP6, CDH7, PIWIL2, MMP17, SLC13A1, DACH2, NLRP10, AC226119.4, NOTCH2, KIRREL3, COL16A1, SLC34A1, SSC5D, AXDND1, CASR, KRT14, RP4-800G7.2, PTGER1, BMP3, SLC17A1, TSBP1, FMN1, TFCP2L1, KCNJ1, RPL35AP31,
CNGA3, ATP6V0A4, PSORS1C2, GRAMD2B, CNOT6LP1, TRGV8, SPAG17, ADAMTS2, EMX2, TIMP2, RP11-577N1.2, FUT9, ULBP1, RP11-420L9.2, VEGFC, ARHGEF34P, ASPHD2, KLHDC7B, GLT8D1, PAX7, FBXL21P, EMP1, SPARC, KCNJ15, TBC1D2,
MEST, DCHS2, NKAIN3, XPOT, CCN4, LIMA1, MSTN, ACTG1P20, FAT1, ZNF311, EHBP1, CBLN3, RPL21P109, OLFM3, SEPTIN11, C11orf87, RP11-432B6.3, GFRA1, GPX8, DCSTAMP, PENK, ANKRD31, RP13-644M16.5, OLR1, FKBP9,
TAFA5, DAB2, TMSB4XP2, MC4R, RP11-115L11.1, POU3F3, FAP, PTX3, DOCK11, SLC38A4, RP11-48O20.5, TXNP6, HAO2, ALDH1L2, ARMC3, LACC1, RP11-49I11.3, LOXL4, SLC1A5, KPRP, HNF4G, DMGDH, PAX8, BTNL2, XG,
VGLL3, SERAC1, COPZ2, PKD2, AC138969.4, TMEM72, SEMA3D, AC254995.1, SLAMF9, RPS4XP18, ATL1, KRTAP1-5, IGFBP6, GTF2IP9, MARVELD1, POLH, ALCAM, INHBA, PIK3C2G, NOXRED1, KRT16, TXNDC8, TOP3BP1, GARS1, SLC12A8,
NMI, CALD1, HSPA8P4, SYBU, CMKLR2, PDGFRB, PIGY, TRPA1, HOXB6, MYOF, HTR2B, AZI2, HOXC11, SERPINE2, MST1L, AC005588.2, TMEM17, SLC39A6, THY1, PTPRQ, DNAI3, SEC24D, SLC31A2, SUMF1, RP11-261B23.2,
MIOX, LHFPL3, HRH1, FTLP2, LRRC4C, FBLL1, CDH4, SLC25A43, RP11-195C7.3, PPM1AP1, CUBN, NNMT, ADM2, KCTD16, CARM1LP, IARS1, TBC1D2B, GSDME, RGMB, CDH16, ATP8B2, PARVA, DNAH7, BZW1P2, PABPC1L
